# proximal/distal pattern formation involved in metanephric nephron development

Organism: Sus scrofa
Source: Gene Ontology annotations
Aspect: biological process
Evidence codes: IEA electronic annotation

The regionalization process in which specific areas of cell differentiation are determined along a proximal/distal axis of a nephron in the metanephros. The proximal/distal axis is defined by a line that runs from the center of the kidney (proximal end) outward (distal end).

Genes annotated directly (2):
- IRX1 (iroquois homeobox 1): involved in, IEA
- IRX2 (iroquois homeobox 2): involved in, IEA

Identifier: GO:0072272
Synonyms: proximal-distal pattern formation involved in metanephric nephron development; proximal/distal metanephric nephron patterning
Parent terms: is a proximal/distal pattern formation involved in nephron development; is a pattern specification involved in metanephros development; part of metanephric nephron development
